# Estradiol 17-Beta-Dehydrogenase [NAD(P)+] Activity (GO:0004303)

Organism: Homo sapiens
Source: Enrichr library GO Molecular Function 2026
Set type: genes annotated to a Gene Ontology molecular function
Resource: http://www.geneontology.org/

Genes (9):
- AKR1B15 (aldo-keto reductase family 1 member B15)
- HSD17B11 (hydroxysteroid 17-beta dehydrogenase 11)
- HSD17B8 (hydroxysteroid 17-beta dehydrogenase 8)
- HSD17B7 (hydroxysteroid 17-beta dehydrogenase 7)
- HSD17B10 (hydroxysteroid 17-beta dehydrogenase 10)
- HSD17B1 (hydroxysteroid 17-beta dehydrogenase 1)
- DHRS11 (dehydrogenase/reductase 11)
- HSD17B2 (hydroxysteroid 17-beta dehydrogenase 2)
- HSD17B4 (hydroxysteroid 17-beta dehydrogenase 4)
